Organism: Danio rerio
Source: FishEnrichr library GO Biological Process 2018
Set type: genes annotated to a Gene Ontology biological process

Genes (16):
- elovl1a (ELOVL fatty acid elongase 1a)
- vps11 (VPS11 core subunit of CORVET and HOPS complexes)
- fzd5 (frizzled class receptor 5)
- wnt2 (wingless-type MMTV integration site family member 2)
- dio3b (iodothyronine deiodinase 3b)
- elovl1b (ELOVL fatty acid elongase 1b)
- fgf10a (fibroblast growth factor 10a)
- pbx1a (pre-B-cell leukemia homeobox 1a)
- ihha (Indian hedgehog signaling molecule a)
- fgfrl1a (fibroblast growth factor receptor like 1a)
- shha (sonic hedgehog signaling molecule a)
- wif1 (wnt inhibitory factor 1)
- nsfa (N-ethylmaleimide-sensitive factor a)
- smo (smoothened, frizzled class receptor)
- wdr55 (WD repeat domain 55)
- wnt2bb (wingless-type MMTV integration site family, member 2Bb)

Set: swim bladder development (GO:0048794)
